Organism: Danio rerio
Source: Gene Ontology annotations
Aspect: cellular component
Evidence codes: IBA biological aspect of ancestor

Genes annotated directly (3):
- fermt3b (FERM domain containing kindlin 3b): is active in, IBA
- fermt3a (FERM domain containing kindlin 3a): is active in, IBA
- pgm5 (phosphoglucomutase 5): is active in, IBA

Further genes annotated to more specific terms (64):
- actb2 (actin, beta 2)
- ambra1a (autophagy and beclin 1 regulator 1a)
- ambra1b (autophagy and beclin 1 regulator 1b)
- arhgap24 (Rho GTPase activating protein 24)
- asap3 (ArfGAP with SH3 domain, ankyrin repeat and PH domain 3)
- atat1 (alpha tubulin acetyltransferase 1)
- bcar1 (BCAR1 scaffold protein, Cas family member)
- bloc1s6 (biogenesis of lysosomal organelles complex 1 subunit 6)
- cass4 (Cas scaffold protein family member 4)
- cav1 (caveolin 1)
- col17a1a (collagen, type XVII, alpha 1a)
- cpne1 (copine I)
- cpne3 (copine 3)
- cttn (cortactin)
- dixdc1a (DIX domain containing 1a)
- dixdc1b (DIX domain containing 1b)
- dlc1 (DLC1 Rho GTPase activating protein)
- dst (dystonin)
- enah (ENAH actin regulator)
- evla (Enah/Vasp-like a)
- fermt1 (FERM domain containing kindlin 1)
- fermt2 (FERM domain containing kindlin 2)
- flii (FLII actin remodeling protein)
- flrt3 (fibronectin leucine rich transmembrane 3)
- focad (focadhesin)
- gak (cyclin G associated kinase)
- itgb1a (integrin subunit beta 1a)
- itgb2 (integrin subunit beta 2)
- itgb5 (integrin subunit beta 5)
- itgb6 (integrin subunit beta 6)
- lims1 (LIM zinc finger domain containing 1)
- lims2 (LIM zinc finger domain containing 2)
- lpxn (leupaxin)
- nox4 (NADPH oxidase 4)
- nrp1a (neuropilin 1a)
- palld (palladin, cytoskeletal associated protein)
- peak1 (pseudopodium-enriched atypical kinase 1)
- pleca (plectin a)
- plecb (plectin b)
- ptk2ab (protein tyrosine kinase 2ab)
- ptk2ba (protein tyrosine kinase 2 beta, a)
- ptpra (protein tyrosine phosphatase receptor type A)
- pxna (paxillin a)
- pxnb (paxillin b)
- sdc4 (syndecan 4)
- si:ch211-236d3.4 (si:ch211-236d3.4)
- si:ch211-247j9.1 (si:ch211-247j9.1)
- src (SRC proto-oncogene, non-receptor tyrosine kinase)
- tek (TEK tyrosine kinase, endothelial)
- tes (testis derived transcript (3 LIM domains))
- tln1 (talin 1)
- tln2a (talin 2a)
- tln2b (talin 2b)
- tns1a (tensin 1a)
- tns1b (tensin 1b)
- tns2a (tensin 2a)
- tns2b (tensin 2b)
- tns3.2 (tensin 3, tandem duplicate 2)
- vaspb (vasodilator stimulated phosphoprotein b)
- wasf1 (WASP family member 1)
- xirp1 (xin actin binding repeat containing 1)
- xirp2a (xin actin binding repeat containing 2a)
- zgc:158345 (zgc:158345)
- zyx (zyxin)

GO term: cell-substrate junction
A cell junction that forms a connection between a cell and the extracellular matrix.
Identifier: GO:0030055
Synonyms: cell-matrix junction
Parent terms: is a anchoring junction
Child terms with annotated genes: focal adhesion (61); hemidesmosome (4)
